pdf
Homo sapiens, Harmonizome dataset GeneRIF Biological Term Annotations

peptide deformylase (mitochondrial). Protein synthesis proceeds after formylation of methionine by methionyl-tRNA formyl transferase (FMT) and transfer of the charged initiator f-met tRNA to the ribosome. In eubacteria and eukaryotic organelles the product of this gene, peptide deformylase (PDF), removes the formyl group from the initiating methionine of nascent peptides. In eubacteria, deformylation of nascent peptides is required for subsequent cleavage of initiating methionines by methionine aminopeptidase. The discovery that a natural inhibitor of PDF, actinonin, acts as an antimicrobial agent in some bacteria has spurred intensive research into the design of bacterial-specific PDF inhibitors. In human cells, only mitochondrial proteins have N-formylation of initiating methionines. Protein inhibitors of PDF or siRNAs of PDF block the growth of cancer cell lines but have no effect on normal cell growth. In humans, PDF function may therefore be restricted to rapidly growing cells. [provided by RefSeq, Nov 2008] (NCBI Entrez Gene Database, 64146)

Set type: biological term
Association: gene-biological term associations from literature-supported statements describing functions of genes
Measurement: association by literature curation

Genes (3):
GDF15 TP53 PDF
